Organism: Homo sapiens
Source: Harmonizome dataset DisGeNET Gene-Disease Associations
Set type: disease
Association: gene-disease associations curated from genetic association studies
Measurement: genetic association by data aggregation from genome-wide association and other genetic association studies

Genes (8):
DPP4 GCG GCK IGF1 KCNJ11 SLC5A2 TAPBP WDHD1

Gene list: Hypoglycaemic Episode
Link: https://www.disgenet.org/browser/0/1/0/C0745153
